ENPP7P4 (Homo sapiens): relations recorded in curated interaction databases

ENPP7P4 interacts with DDX39A (BioGRID) [PMID 32393512].